Relations of Homo sapiens SNX4 in curated interaction databases, through Pathway Commons

SNX4 interacts with ABCB10 (IntAct/BioGRID) [PMID 28514442, 33961781]; ACE2 (BioGRID) [PMID 34709727]; AGK (BioGRID/HPRD) [PMID 16169070, 28712724]; ANKMY2 (IntAct/BioGRID) [PMID 28514442, 33961781]; ARL6IP1 (IntAct/BioGRID) [PMID 25416956]; ATP6V0A1 (IntAct/BioGRID) [PMID 21988832]; BECN1 (IntAct) [PMID 22081109]; BICD1 (BioGRID) [PMID 28718761]; BICD2 (BioGRID) [PMID 28718761]; BIN1 (IntAct/BioGRID/HPRD) [PMID 12668730, 31413325]; C10orf88 (BioGRID) [PMID 33961781]; CACYBP (IntAct/BioGRID) [PMID 28514442, 33961781]; CCT8L2 (BioGRID) [PMID 33961781]; CFTR (IntAct/BioGRID) [PMID 17110338, 36012204]; COPS6 (IntAct/BioGRID) [PMID 21145461]; DCTN1 (IntAct/DIP) [PMID 23524952]; DGAT2L6 (IntAct/BioGRID) [PMID 32296183]; DISC1 (IntAct) [PMID 31413325]; DNAJB6 (BioGRID) [PMID 33961781]; DRD2 (BioGRID) [PMID 33961781]; DUSP18 (IntAct/BioGRID) [PMID 27880917]; DYNC1H1 (BioGRID) [PMID 35831314]; DYNC1LI1 (BioGRID) [PMID 35831314]; DYNLL1 (BioGRID) [PMID 35831314]; DYNLT1 (BioGRID) [PMID 35831314].
SNX4 interacts with DYNLT3 (BioGRID) [PMID 35831314]; EEF1AKMT3 (BioGRID) [PMID 33961781]; EGFR (BioGRID/HPRD) [PMID 9819414]; FHIP1A (IntAct) [PMID 34882091]; HIVEP1 (BioGRID) [PMID 21988832]; INSR (BioGRID/HPRD) [PMID 9819414]; INTS2 (BioGRID) [PMID 22939629]; LAMTOR1 (BioGRID) [PMID 34079125]; LEPR (BioGRID/HPRD) [PMID 9819414]; LMBR1L (BioGRID) [PMID 31073040]; MAGEA6 (IntAct/BioGRID) [PMID 25416956]; MECR (BioGRID) [PMID 33961781]; NPAS1 (BioGRID) [PMID 33961781]; NPEPPS (BioGRID) [PMID 35271311]; NUDCD3 (BioGRID) [PMID 35831314]; OGT (BioGRID) [PMID 32994395]; PDGFRA (BioGRID/HPRD) [PMID 9819414]; PDGFRB (BioGRID/HPRD) [PMID 9819414]; PIP5K1C (BioGRID) [PMID 35271311]; PRKN (BioGRID) [PMID 35256949]; PRNP (BioGRID) [PMID 36543142]; PTPN5 (IntAct/BioGRID) [PMID 21988832]; RAB11A (BioGRID) [PMID 37232246]; RAB7A (BioGRID) [PMID 34432599]; RHOBTB1 (BioGRID) [PMID 31871319].
SNX4 interacts with RHOC (BioGRID) [PMID 31871319]; SCLT1 (IntAct/BioGRID) [PMID 26638075]; SH3GLB1 (IntAct/BioGRID) [PMID 32296183]; SNX1 (BioGRID) [PMID 35831314]; SNX2 (BioGRID/HPRD) [PMID 9819414, 35271311, 35831314]; SNX30 (IntAct/BioGRID) [PMID 23085988, 28514442, 33961781, 35271311]; SNX6 (BioGRID/HPRD) [PMID 11279102]; SNX7 (IntAct/BioGRID) [PMID 23085988, 26186194, 28514442, 32296183, 33961781, 35271311]; SUPT5H (IntAct/BioGRID) [PMID 21988832]; TGOLN2 (IntAct/BioGRID) [PMID 29568061]; TPR (BioGRID) [PMID 35831314]; TRIM67 (BioGRID) [PMID 36215168]; VIM (BioGRID) [PMID 34079125]; WWC1 (IntAct/DIP) [PMID 23524952]; XPO5 (BioGRID) [PMID 35831314].
SNX4 is in a complex with EGFR (CORUM) [PMID 9819414]; INSR (CORUM) [PMID 9819414]; LEPR (CORUM) [PMID 9819414]; PDGFRA (CORUM) [PMID 9819414]; SNX1 (CORUM) [PMID 9819414]; SNX2 (CORUM) [PMID 9819414].